# Hemoglobin F Disease

Organism: Homo sapiens
Source: Enrichr library DisGeNET
Set type: genes associated with a disease
Resource: https://www.disgenet.org

Genes (21):
POU2F1 HPFH2 RIMS2 UMPS HBA2 HAMP DHODH HBB-LCR HBD KLF1 LCN2 HBB HBA1 HBG1 HBG2 TFRC EPO TFR2 CAD GATA1 HBFQTL2
